# NONHSAG024296

Organism: Homo sapiens
Source: miEAA, NPInter mature

microRNAs (14):
- hsa-miR-218-1-3p
- hsa-miR-182-3p
- hsa-miR-532-3p
- hsa-miR-1306-3p
- hsa-miR-668-3p
- hsa-miR-214-5p
- hsa-miR-142-3p
- hsa-miR-491-3p
- hsa-miR-129-5p
- hsa-miR-5590-3p
- hsa-miR-212-5p
- hsa-miR-192-3p
- hsa-miR-215-5p
- hsa-miR-224-5p
